# Short chain acyl-CoA dehydrogenase deficiency ORPHA:26792

Organism: Homo sapiens
Source: Enrichr library Orphanet Augmented 2021
Set type: genes associated with a disease
Resource: http://www.orphadata.org/

Genes (101):
ABHD14B ACADS ACADVL ACBD4 ACTR1B ADCK5 AGPAT2 ALKBH7 ANTKMT ARAF ARL6IP4 ARSA ASL C8G CCDC22 CES2 CIB1 CISD3 COMTD1 COPE CPTP CTDSP1 CTSD DCXR DGAT1
DGCR6L DHRS4 DHRS4L2 DNAJC4 DNPEP DPP7 ECH1 ECHS1 ECI1 ECSIT ENDOG ESRRA ETHE1 FAM174C FASTK FBXL15 FBXW5 FPGS GALK1 GCHFR GLYCTK GPAA1 GPT HDHD3 HSD17B8
ISOC2 JOSD2 LMF2 MCRIP2 MPG MPND MRPL38 MRPL41 MRPL54 NAGLU NAPRT NDUFB7 NDUFV1 NME3 NUCB1 OCEL1 PARP10 PCYT2 PEX16 PFKL PGAP3 PNPLA2 PRADC1 RASSF7 RFNG
RILP RNPEPL1 SCAND1 SCRN2 SDF4 SELENOO SHARPIN SIGIRR SLC25A20 SLC38A10 SPSB3 TEX264 THEM6 TMED1 TMEM120A TMEM129 TMEM141 TMUB1 TP53I13 TRAPPC6A TSSC4 TTC38 UQCRC1 VPS51 ZGPAT
ZNF524
